# Peptide Hormone Metabolism R-HSA-2980736

Organism: Homo sapiens
Source: Enrichr library Reactome 2022
Set type: genes taking part in a curated pathway
Resource: https://reactome.org/download-data

Genes (89):
ACE, ACE2, ACHE, AGXT, ANPEP, AOPEP, ATP6AP2, BCHE, C1QTNF1, CDX2, CES1, CGB3, CHGA, CLTRN, CMA1, CPA4, CPB1, CPB2, CPE, CRHR2, CTNNB1, CTSD, CTSG, CTSZ, DPP4,
ENPEP, ERO1A, ERO1B, EXOC1, EXOC2, EXOC3, EXOC4, EXOC5, EXOC6, EXOC7, EXOC8, FFAR1, FFAR4, FSHB, GATA4, GCG, GH1, GHRL, GNAT3, GNB1, GNB3, GNG13, GPR119, GZMH, IGF1,
INHA, INHBA, INHBB, INHBC, INHBE, INS, ISL1, KCTD11, KIF5A, KIF5B, KIF5C, KLF4, LEP, LHB, MBOAT4, MMP12, MYO5A, MYRIP, PAX6, PCSK1, PCSK2, PLA2G7, POMC, RAB27A, SEC11A,
SEC11C, SLC30A5, SLC30A6, SLC30A7, SLC30A8, SPCS1, SPCS2, SPCS3, STX1A, TCF7L2, TSHB, UCMA, UCN, VAMP2
